normal 1,3-beta-D-glucan synthase activity
Schizosaccharomyces pombe, PomBase single-locus phenotype annotations

A molecular function phenotype in which the observed rate of 1,3-beta-D-glucan synthase activity is normal (i.e. indistinguishable from wild type).

Identifier: FYPO:0002157
Parent terms: is a normal catalytic activity
Child terms with annotated genes: normal 1,3-beta-D-glucan synthase activity during vegetative growth (2)

Genes whose perturbation gives this phenotype (2):
- pck1 (protein kinase C (PKC)-like Pck1): pck1+ (wild_type, Overexpression, Enzyme assay data) PMID:10504305; pck1::ura4+ (disruption, Not assayed or wild type, Enzyme assay data) PMID:10504305
- pck2 (protein kinase C Pck2): pck2::LEU2 (disruption, Not assayed or wild type, Enzyme assay data) PMID:10504305

Further genes annotated to more specific terms (2):
- bgs2 (spore wall 1,3-beta-glucan synthase catalytic subunit Bgs2)
- bgs4 (cell wall and secondary septum 1,6 branched 1,3-beta-glucan synthase catalytic subunit Bgs4)
